Structure: superior colliculus (part 1 of 3)
Species: Mus musculus
Database: Alliance of Genome Resources curated wild-type expression
Identifier: EMAPA:32869
Parent terms: part of corpora quadrigemina
Aspect: anatomical structure

Genes expressed here (1410):
- 4933409K07Rik (RIKEN cDNA 4933409K07 gene): (TS28, RNA in situ) PMID:16901643
- 9130024F11Rik: (TS22, RNA in situ) PMID:14681479; (TS22, RNA in situ) PMID:17953485
- Aacs: (TS22, RNA in situ) PMID:14681479
- Aars1: (TS22, RNA in situ) PMID:14681479
- Aass: (TS22, RNA in situ) PMID:14681479
- Aatf: (TS22, RNA in situ) PMID:14681479
- Abat: (TS22, RNA in situ) PMID:14681479
- Abca1: (TS22, RNA in situ) PMID:14681479
- Abca7: (TS22, RNA in situ) PMID:14681479
- Abcc5: (TS22, RNA in situ) PMID:14681479
- Abcc9: (TS22, RNA in situ) PMID:14681479
- Abcd2: (TS22, RNA in situ) PMID:14681479
- Abcd3 (ATP-binding cassette, sub-family D member 3): (TS22, RNA in situ) PMID:14681479
- Abcf2: (TS22, RNA in situ) PMID:14681479
- Abcg1: (TS22, RNA in situ) PMID:14681479
- Abcg4: (TS22, RNA in situ) PMID:14681479
- Abl1 (Abl proto-oncogene 1, non-receptor tyrosine kinase): (TS22, RNA in situ) PMID:14681479
- Acaa1a: (TS22, RNA in situ) PMID:14681479
- Acaa2: (TS22, RNA in situ) PMID:14681479
- Acaca: (TS22, RNA in situ) PMID:14681479
- Acad8: (TS22, RNA in situ) PMID:14681479
- Acad9: (TS22, RNA in situ) PMID:14681479
- Acadl (acyl-Coenzyme A dehydrogenase, long-chain): (TS22, RNA in situ) PMID:14681479
- Acadm: (TS22, RNA in situ) PMID:14681479
- Acadsb: (TS22, RNA in situ) PMID:14681479
- Acadvl: (TS22, RNA in situ) PMID:14681479
- Acat2: (TS22, RNA in situ) PMID:14681479
- Acly (ATP citrate lyase): (TS22, RNA in situ) PMID:14681479
- Aco1: (TS22, RNA in situ) PMID:14681479
- Aco2: (TS22, RNA in situ) PMID:14681479
- Acot1: (TS22, RNA in situ) PMID:14681479
- Acot2: (TS22, RNA in situ) PMID:14681479
- Acot3: (TS22, RNA in situ) PMID:14681479
- Acot7: (TS22, RNA in situ) PMID:14681479
- Acox1: (TS22, RNA in situ) PMID:14681479
- Acp1: (TS22, RNA in situ) PMID:14681479
- Acsbg1: (TS22, RNA in situ) PMID:14681479
- Acsl3: (TS22, RNA in situ) PMID:14681479
- Acsl6: (TS22, RNA in situ) PMID:14681479
- Acss1: (TS22, RNA in situ) PMID:14681479
- Acss2: (TS22, RNA in situ) PMID:14681479
- Actc1 (actin, alpha, cardiac muscle 1): (TS22, RNA in situ) PMID:14681479
- Actr10: (TS22, RNA in situ) PMID:14681479
- Adam10: (TS26, RNA in situ) PMID:10958785
- Adam11: (TS28, RNA in situ) PMID:12088751
- Adamts5: (TS22, RNA in situ) PMID:14681479
- Adar: (TS22, RNA in situ) PMID:14681479
- Adarb2: (TS22, RNA in situ) PMID:14681479
- Adat1: (TS22, RNA in situ) PMID:14681479
- Adcy1: (TS28, RNA in situ) PMID:15844169; (TS28, RNA in situ) PMID:16615126; 2 more
- Adcy2: (TS28, RNA in situ) PMID:17229090; (TS28, RNA in situ) PMID:16615126
- Adcy3: (TS28, RNA in situ) PMID:16615126; (TS22, RNA in situ) PMID:14681479
- Adcy4: (TS22, RNA in situ) PMID:14681479
- Adcy5: (TS22, RNA in situ) PMID:14681479; (TS28, RNA in situ) PMID:16615126
- Adcy6: (TS22, RNA in situ) PMID:14681479; (TS28, RNA in situ) PMID:16615126
- Adcy7: (TS22, RNA in situ) PMID:14681479
- Adcy8: (TS28, RNA in situ) PMID:15844169; (TS28, RNA in situ) PMID:16615126; 3 more
- Adcy9: (TS22, RNA in situ) PMID:14681479; (TS28, RNA in situ) PMID:16615126
- Adh5: (TS22, RNA in situ) PMID:14681479
- Adk (adenosine kinase): (TS22, RNA in situ) PMID:14681479
- Adsl: (TS22, RNA in situ) PMID:14681479
- Aff1: (TS22, RNA in situ) PMID:14681479
- Aff2: (TS26, RNA in situ) PMID:12079280
- Aff3: (TS22, RNA in situ) PMID:14681479
- Aff4: (TS22, RNA in situ) PMID:14681479
- Agk: (TS22, RNA in situ) PMID:14681479
- Agpat5: (TS22, RNA in situ) PMID:14681479
- Agps: (TS22, RNA in situ) PMID:14681479
- Ahcy: (TS22, RNA in situ) PMID:14681479
- Ahcyl2: (TS22, RNA in situ) PMID:14681479
- Ahi1: (TS28, immunohistochemistry) PMID:18785627; (TS27, immunohistochemistry) PMID:18785627
- AI606473: (TS22, RNA in situ) PMID:14681479
- Ak2: (TS22, RNA in situ) PMID:14681479
- Ak3: (TS22, RNA in situ) PMID:14681479
- Ak4: (TS22, RNA in situ) PMID:14681479
- Akap8 (A kinase anchor protein 8): (TS22, RNA in situ) PMID:14681479
- Akna (AT-hook transcription factor): (TS22, RNA in situ) PMID:14681479
- Akr1a1: (TS22, RNA in situ) PMID:14681479
- Akr1b1: (TS22, RNA in situ) PMID:14681479
- Akr1d1: (TS22, RNA in situ) PMID:14681479
- Aldh1a3 (aldehyde dehydrogenase family 1, subfamily A3): (TS22, RNA in situ) PMID:14681479
- Aldh1l1: (TS22, RNA in situ) PMID:14681479
- Aldh3a2: (TS22, RNA in situ) PMID:14681479
- Aldh4a1: (TS22, RNA in situ) PMID:14681479
- Aldh7a1: (TS22, RNA in situ) PMID:14681479
- Aldoa: (TS22, RNA in situ) PMID:14681479
- Aldoc: (TS22, RNA in situ) PMID:14681479
- Amd1: (TS22, RNA in situ) PMID:14681479
- Amd2: (TS22, RNA in situ) PMID:14681479
- Amy1: (TS22, RNA in situ) PMID:14681479
- Ano1: (TS22, RNA in situ) PMID:14681479
- Anp32a: (TS22, RNA in situ) PMID:14681479
- Anpep: (TS22, RNA in situ) PMID:14681479
- Ap2b1: (TS22, RNA in situ) PMID:14681479
- Ap2m1: (TS22, RNA in situ) PMID:14681479
- Apba2: (TS22, RNA in situ) PMID:14681479
- Apbb1: (TS22, RNA in situ) PMID:14681479
- Apc: (TS23, RNA in situ) PMID:21267068
- Apc2: (TS23, RNA in situ) PMID:21267068
- Apobec3: (TS22, RNA in situ) PMID:14681479
- Apoe: (TS22, RNA in situ) PMID:14681479
- App: (TS22, RNA in situ) PMID:14681479
- Arf1 (ARF GTPase 1): (TS28, western) PMID:38227057
- Arf2: (TS28, western) PMID:38227057
- Arf3: (TS28, western) PMID:38227057; (TS22, RNA in situ) PMID:14681479
- Arg2: (TS22, RNA in situ) PMID:14681479
- Arhgap11a: (TS22, RNA in situ) PMID:14681479
- Arhgap5: (TS22, RNA in situ) PMID:17953485; (TS22, RNA in situ) PMID:14681479
- Arhgef25: (TS23, RNA in situ) PMID:21267068
- Arid1a: (TS22, RNA in situ) PMID:14681479
- Arid1b: (TS22, RNA in situ) PMID:14681479
- Arnt: (TS23, RNA in situ) PMID:12502753; (TS27, RNA in situ) PMID:12502753; 1 more
- Arnt2: (TS25, RNA in situ) PMID:12502753; (TS23, RNA in situ) PMID:12502753; 1 more
- Art1: (TS22, RNA in situ) PMID:14681479
- Arx: (TS28, western) PMID:14992814
- Asah1: (TS22, RNA in situ) PMID:14681479
- Asb4: (TS22, RNA in situ) PMID:14681479
- Ascl1: (TS28, RNA in situ) PMID:8217843; (TS23, RNA in situ) PMID:37298722; 2 more
- Ascl2: (TS22, RNA in situ) PMID:14681479
- Aspa: (TS22, RNA in situ) PMID:14681479
- Ass1: (TS22, RNA in situ) PMID:14681479
- Atf5: (TS22, RNA in situ) PMID:14681479
- Atf6b: (TS22, RNA in situ) PMID:14681479
- Atm (ataxia telangiectasia mutated): (TS22, RNA in situ) PMID:14681479
- Atp1a2: (TS22, RNA in situ) PMID:14681479
- Atp1b1 (ATPase, Na+/K+ transporting, beta 1 polypeptide): (TS22, RNA in situ) PMID:14681479
- Atp2b3: (TS22, RNA in situ) PMID:14681479
- Atp5f1b: (TS22, RNA in situ) PMID:14681479
- Atp5pd: (TS22, RNA in situ) PMID:14681479
- Atp5pf: (TS22, RNA in situ) PMID:14681479
- Atp6ap1 (ATPase, H+ transporting, lysosomal accessory protein 1): (TS22, RNA in situ) PMID:14681479
- Atp6v0a1: (TS22, RNA in situ) PMID:14681479
- Atp6v0b: (TS22, RNA in situ) PMID:14681479
- Atp6v0c: (TS22, RNA in situ) PMID:14681479
- Atp6v0e2: (TS22, RNA in situ) PMID:14681479
- Atp6v1a: (TS22, RNA in situ) PMID:14681479
- Atp6v1b2: (TS22, RNA in situ) PMID:14681479
- Atp6v1d: (TS22, RNA in situ) PMID:14681479
- Atp6v1e1 (ATPase, H+ transporting, lysosomal V1 subunit E1): (TS22, RNA in situ) PMID:14681479
- Atp6v1g1: (TS22, RNA in situ) PMID:14681479
- Atp6v1h: (TS22, RNA in situ) PMID:14681479
- Atp7b: (TS22, RNA in situ) PMID:14681479
- Atp8a1: (TS22, RNA in situ) PMID:14681479; (TS28, RNA in situ) PMID:11015572
- Atp9b: (TS28, RNA in situ) PMID:11015572
- Atxn1: (TS28, RNA in situ) PMID:8789437
- Atxn7: (TS28, immunohistochemistry) PMID:12039035
- Aurkaip1: (TS22, RNA in situ) PMID:14681479
- Auts2: (TS22, RNA in situ) PMID:14681479; (TS28, RNA in situ) PMID:19948250; 1 more
- Avp: (TS22, RNA in situ) PMID:17953485; (TS22, RNA in situ) PMID:14681479
- Axin2 (axin 2): (TS23, RNA in situ) PMID:21267068
- B3galnt1: (TS22, RNA in situ) PMID:14681479
- B4galnt1: (TS22, RNA in situ) PMID:14681479
- B4galt3: (TS22, RNA in situ) PMID:14681479
- Bach1: (TS22, RNA in situ) PMID:14681479
- Bak1: (TS28, RNase protection) PMID:11278671
- Bambi: (TS22, RNA in situ) PMID:14681479
- Barhl1: (TS22, knock-in reporter) PMID:16752387; (TS28, RNA in situ) PMID:10814725; 3 more
- Barhl2: (TS27, RNA in situ) PMID:14998930; (TS22, RNA in situ) PMID:14681479; 1 more
- Bcan: (TS22, RNA in situ) PMID:14681479; (TS22, RNA in situ) PMID:17953485
- Bcat1: (TS27, RNA in situ) PMID:17150414; (TS28, RNA in situ) PMID:17150414
- Bcat2: (TS22, RNA in situ) PMID:14681479
- Bckdha: (TS22, RNA in situ) PMID:14681479
- Bckdhb: (TS22, RNA in situ) PMID:14681479
- Bcl9: (TS23, RNA in situ) PMID:21267068
- Bco1: (TS22, RNA in situ) PMID:14681479
- Bdh1: (TS22, RNA in situ) PMID:14681479
- Bdnf: (TS22, RNA in situ) PMID:14681479; (TS22, RNA in situ) PMID:17953485
- Bdp1: (TS22, RNA in situ) PMID:14681479
- Bhlhe22: (TS22, RNA in situ) PMID:14681479
- Bhlhe23: (TS22, RNA in situ) PMID:14681479
- Bicral (BRD4 interacting chromatin remodeling complex associated protein like): (TS22, RNA in situ) PMID:14681479
- Birc5: (TS22, RNA in situ) PMID:14681479
- Bmal1: (TS28, western) PMID:41501308
- Bmi1: (TS22, RNA in situ) PMID:14681479
- Bmp4: (TS22, RNA in situ) PMID:14681479
- Bmpr1a: (TS22, RNA in situ) PMID:14681479
- Bnip3l: (TS22, RNA in situ) PMID:14681479
- Brwd1: (TS22, RNA in situ) PMID:14681479
- Bsg: (TS28, RNA in situ) PMID:9572580
- Btf3: (TS22, RNA in situ) PMID:14681479
- Btf3l4: (TS22, RNA in situ) PMID:14681479
- Btg3: (TS22, RNA in situ) PMID:14681479
- Btrc: (TS23, RNA in situ) PMID:21267068
- Bub1: (TS22, RNA in situ) PMID:14681479
- Bub1b: (TS22, RNA in situ) PMID:14681479
- Ca1: (TS22, RNA in situ) PMID:14681479
- Ca10: (TS22, RNA in situ) PMID:14681479
- Ca11: (TS22, RNA in situ) PMID:14681479
- Ca15: (TS22, RNA in situ) PMID:14681479
- Ca2: (TS22, RNA in situ) PMID:14681479
- Cad: (TS22, RNA in situ) PMID:14681479
- Calb1: (TS28, immunohistochemistry) PMID:16752387; (TS22, RNA in situ) PMID:14681479; 2 more
- Calb2 (calbindin 2): (TS22, RNA in situ) PMID:17953485; (TS22, RNA in situ) PMID:14681479
- Calcb: (TS22, RNA in situ) PMID:14681479
- Calm1: (TS22, RNA in situ) PMID:14681479
- Calm2 (calmodulin 2): (TS22, RNA in situ) PMID:14681479
- Calm3: (TS22, RNA in situ) PMID:14681479
- Camk1: (TS26, RNA in situ) PMID:17056143; (TS28, RNA in situ) PMID:17056143
- Camk1d: (TS26, RNA in situ) PMID:17056143; (TS28, RNA in situ) PMID:17056143
- Camk1g: (TS26, RNA in situ) PMID:17056143; (TS28, RNA in situ) PMID:17056143
- Camk2g: (TS22, RNA in situ) PMID:14681479
- Camta2 (calmodulin binding transcription activator 2): (TS23, RNA in situ) PMID:21267068
- Cant1: (TS22, RNA in situ) PMID:14681479
- Carns1: (TS22, RNA in situ) PMID:14681479
- Cars1: (TS22, RNA in situ) PMID:14681479
- Cask: (TS22, RNA in situ) PMID:14681479
- Casp3: (TS27, immunohistochemistry) PMID:25528224
- Cbfb: (TS22, RNA in situ) PMID:14681479
- Cbln2: (TS26, RNA in situ) PMID:37298722; (TS28, RNA in situ) PMID:16930405
- Cbr1 (carbonyl reductase 1): (TS22, RNA in situ) PMID:14681479
- Cbx1 (chromobox 1): (TS22, RNA in situ) PMID:14681479
- Cbx5: (TS22, RNA in situ) PMID:14681479
- Cck (cholecystokinin): (TS25, RNA in situ) PMID:18462884; (TS22, RNA in situ) PMID:18462884; 2 more
- Ccn1: (TS22, RNA in situ) PMID:14681479
- Ccna2: (TS22, RNA in situ) PMID:14681479
- Ccnd2: (TS22, RNA in situ) PMID:14681479
- Ccnl2: (TS22, RNA in situ) PMID:14681479
- Cd38: (TS22, RNA in situ) PMID:14681479
- Cd81: (TS22, RNA in situ) PMID:14681479
- Cdc14a: (TS22, RNA in situ) PMID:14681479
- Cdc42: (TS23, RNA in situ) PMID:21267068
- Cdca7: (TS22, RNA in situ) PMID:14681479
- Cdh10: (TS22, RNA in situ) PMID:14681479
- Cdh11: (TS24, RNA in situ) PMID:8853994; (TS22, RNA in situ) PMID:14681479
- Cdh13: (TS22, RNA in situ) PMID:14681479; (TS22, RNA in situ) PMID:17953485
- Cdh2: (TS22, RNA in situ) PMID:14681479
- Cdh20 (cadherin 20): (TS22, RNA in situ) PMID:14681479
- Cdh4 (cadherin 4): (TS22, RNA in situ) PMID:14681479
- Cdh5: (TS22, RNA in situ) PMID:14681479
- Cdh6: (TS22, RNA in situ) PMID:14681479
- Cdh8: (TS22, RNA in situ) PMID:14681479; (TS22, RNA in situ) PMID:17953485
- Cdhr1 (cadherin-related family member 1): (TS28, RNA in situ) PMID:25071457
- Cdipt: (TS22, RNA in situ) PMID:14681479
- Cdk1: (TS22, RNA in situ) PMID:14681479
- Cdk11b: (TS22, RNA in situ) PMID:14681479
- Cdk14: (TS22, RNA in situ) PMID:14681479
- Cdk4: (TS22, RNA in situ) PMID:14681479
- Cdk5 (cyclin dependent kinase 5): (TS22, RNA in situ) PMID:14681479
- Cdk5r1: (TS22, RNA in situ) PMID:14681479
- Cdkn1a: (TS22, RNA in situ) PMID:14681479
- Cdkn1c: (TS22, RNA in situ) PMID:14681479
- Cdo1: (TS22, RNA in situ) PMID:14681479
- Cemip2: (TS22, RNA in situ) PMID:14681479; (TS22, RNA in situ) PMID:17953485
- Cenpf: (TS22, RNA in situ) PMID:14681479
- Cer1 (cerberus 1, DAN family BMP antagonist): (TS22, RNA in situ) PMID:17953485; (TS22, RNA in situ) PMID:14681479
- Cerk: (TS22, RNA in situ) PMID:14681479
- Ces2g: (TS22, RNA in situ) PMID:14681479
- Chaf1b: (TS22, RNA in situ) PMID:14681479
- Chd2: (TS22, RNA in situ) PMID:14681479
- Chdh: (TS22, RNA in situ) PMID:14681479
- Chkb: (TS22, RNA in situ) PMID:14681479
- Chrd: (TS28, RNA in situ) PMID:10767089; (TS22, RNA in situ) PMID:14681479
- Chrm3: (TS22, RNA in situ) PMID:14681479
- Chrm4: (TS22, RNA in situ) PMID:14681479
- Chrna4: (TS22, RNA in situ) PMID:17953485; (TS22, RNA in situ) PMID:14681479
- Chrnb2: (TS22, RNA in situ) PMID:14681479
- Chrnb4: (TS22, RNA in situ) PMID:17953485; (TS22, RNA in situ) PMID:14681479
- Chst11: (TS22, RNA in situ) PMID:14681479
- Chst15: (TS22, RNA in situ) PMID:14681479
- Chst2: (TS22, RNA in situ) PMID:14681479
- Cited1: (TS27, RNA in situ) PMID:17047318; (TS28, RNA in situ) PMID:17047318
- Cited2: (TS22, RNA in situ) PMID:14681479
- Ckb: (TS22, RNA in situ) PMID:14681479
- Ckm: (TS22, RNA in situ) PMID:14681479
- Ckmt1: (TS22, RNA in situ) PMID:14681479
- Clock: (TS28, western) PMID:41501308
- Clu: (TS22, RNA in situ) PMID:14681479
- Clybl: (TS22, RNA in situ) PMID:14681479
- Cmas: (TS22, RNA in situ) PMID:14681479
- Cmpk1: (TS22, RNA in situ) PMID:14681479
- Cnih1: (TS22, RNA in situ) PMID:14681479
- Cnih2: (TS22, RNA in situ) PMID:14681479
- Cnih3: (TS22, RNA in situ) PMID:14681479
- Cnot1: (TS22, RNA in situ) PMID:14681479
- Cnot6: (TS22, RNA in situ) PMID:14681479
- Cnr1: (TS22, RNA in situ) PMID:14681479
- Cntn1: (TS22, RNA in situ) PMID:14681479
- Cntn2: (TS28, immunohistochemistry) PMID:8089271; (TS23, immunohistochemistry) PMID:8089271
- Cntn6: (TS28, RNA in situ) PMID:10717476; (TS27, RNA in situ) PMID:10717476
- Col18a1: (TS22, RNA in situ) PMID:14681479
- Col4a1: (TS22, RNA in situ) PMID:14681479
- Col6a1: (TS22, RNA in situ) PMID:14681479
- Copg1: (TS22, RNA in situ) PMID:14681479
- Cops2: (TS22, RNA in situ) PMID:14681479
- Cox4i1: (TS22, RNA in situ) PMID:14681479
- Cox4i2: (TS22, RNA in situ) PMID:14681479
- Cox5a (cytochrome c oxidase subunit 5A): (TS22, RNA in situ) PMID:14681479
- Cox6b1: (TS22, RNA in situ) PMID:14681479
- Cox6c: (TS22, RNA in situ) PMID:14681479
- Coxfa4l2: (TS22, RNA in situ) PMID:14681479
- Cpd (carboxypeptidase D): (TS22, RNA in situ) PMID:14681479
- Cpe: (TS22, RNA in situ) PMID:14681479
- Cpt1a: (TS22, RNA in situ) PMID:14681479
- Cpt1c: (TS22, RNA in situ) PMID:14681479
- Cpt2: (TS22, RNA in situ) PMID:14681479
- Cpxm1: (TS22, RNA in situ) PMID:14681479
- Crabp1 (cellular retinoic acid binding protein I): (TS22, RNA in situ) PMID:14681479
- Crat: (TS22, RNA in situ) PMID:14681479
- Crebzf: (TS22, RNA in situ) PMID:14681479
- Crls1: (TS22, RNA in situ) PMID:14681479
- Cry2: (TS22, RNA in situ) PMID:14681479
- Cryzl1: (TS22, RNA in situ) PMID:14681479
- Csl: (TS22, RNA in situ) PMID:14681479
- Csnk1a1: (TS23, RNA in situ) PMID:21267068
- Csnk1d: (TS23, RNA in situ) PMID:21267068
- Csnk1e: (TS22, RNA in situ) PMID:14681479; (TS23, RNA in situ) PMID:21267068
- Csnk2a1: (TS23, RNA in situ) PMID:21267068; (TS22, RNA in situ) PMID:14681479
- Csnk2a2: (TS22, RNA in situ) PMID:14681479; (TS23, RNA in situ) PMID:21267068
- Csnk2b: (TS23, RNA in situ) PMID:21267068
- Csrp1: (TS22, RNA in situ) PMID:14681479
- Ctnna1: (TS22, RNA in situ) PMID:14681479
- Ctnna2: (TS22, RNA in situ) PMID:14681479
- Ctnnb1: (TS22, RNA in situ) PMID:14681479; (TS23, RNA in situ) PMID:21267068
- Ctnnbip1: (TS23, RNA in situ) PMID:21267068
- Ctps1: (TS22, RNA in situ) PMID:14681479
- Ctps2: (TS22, RNA in situ) PMID:14681479
- Ctsa: (TS22, RNA in situ) PMID:14681479
- Cul5: (TS26, knock-in reporter) PMID:30269386; (TS28, knock-in reporter) PMID:30269386; 3 more
- Cux1: (TS22, RNA in situ) PMID:14681479
- Cxcl12: (TS22, RNA in situ) PMID:14681479
- Cxxc4: (TS23, RNA in situ) PMID:21267068
- Cyp26b1: (TS22, RNA in situ) PMID:14681479
- Cyp39a1: (TS22, RNA in situ) PMID:14681479
- Cyp4f13: (TS22, RNA in situ) PMID:14681479
- Cyp51: (TS22, RNA in situ) PMID:14681479
- D16Ertd472e: (TS22, RNA in situ) PMID:14681479
- Daam1: (TS23, RNA in situ) PMID:21267068
- Daam2: (TS23, RNA in situ) PMID:21267068
- Dab1: (TS22, RNA in situ) PMID:14681479
- Dact1: (TS23, RNA in situ) PMID:21267068
- Dars1: (TS22, RNA in situ) PMID:14681479
- Dazap1: (TS22, RNA in situ) PMID:14681479
- Dbt: (TS22, RNA in situ) PMID:14681479
- Dck: (TS22, RNA in situ) PMID:14681479
- Dclk2: (TS22, RNA in situ) PMID:14681479
- Ddah2: (TS22, RNA in situ) PMID:14681479
- Ddx3x: (TS22, RNA in situ) PMID:14681479
- Ddx5: (TS22, RNA in situ) PMID:14681479
- Degs1: (TS22, RNA in situ) PMID:14681479
- Dgkg: (TS22, RNA in situ) PMID:14681479
- Dhfr: (TS22, RNA in situ) PMID:14681479
- Dixdc1 (DIX domain containing 1): (TS28, RNA in situ) PMID:15857680
- Dkk1: (TS23, RNA in situ) PMID:21267068; (TS22, RNA in situ) PMID:14681479
- Dkk4: (TS23, RNA in situ) PMID:21267068; (TS22, RNA in situ) PMID:14681479
- Dld: (TS22, RNA in situ) PMID:14681479
- Dlg4: (TS28, western) PMID:34799629
- Dlk1: (TS22, RNA in situ) PMID:14681479
- Dll1: (TS22, RNA in situ) PMID:14681479
- Dlst: (TS22, RNA in situ) PMID:14681479
- Dlx1: (TS22, RNA in situ) PMID:14681479
- Dlx3 (distal-less homeobox 3): (TS22, RNA in situ) PMID:14681479
- Dlx5: (TS22, RNA in situ) PMID:14681479
- Dmbx1 (diencephalon/mesencephalon homeobox 1): (TS26, RNA in situ) PMID:16571630; (TS22, RNA in situ) PMID:14681479; 1 more
- Dmrta2: (TS22, RNA in situ) PMID:14681479
- Dmrtb1: (TS26, RNA in situ) PMID:41630050; (TS28, RNA in situ) PMID:41630050
- Dnajb9: (TS22, RNA in situ) PMID:14681479
- Dnajc16: (TS22, RNA in situ) PMID:14681479
- Dnmt3l: (TS22, RNA in situ) PMID:14681479
- Dpf1: (TS22, RNA in situ) PMID:14681479
- Dpf2: (TS22, RNA in situ) PMID:14681479
- Dpyd: (TS22, RNA in situ) PMID:14681479
- Dpysl2: (TS22, RNA in situ) PMID:14681479
- Dpysl3: (TS22, RNA in situ) PMID:14681479
- Dpysl4: (TS22, RNA in situ) PMID:14681479
- Drd2: (TS22, RNA in situ) PMID:14681479
- Drg1: (TS22, RNA in situ) PMID:14681479
- Dtd1: (TS22, RNA in situ) PMID:14681479
- Dtx1: (TS22, RNA in situ) PMID:14681479; (TS22, RNA in situ) PMID:17953485
- Dusp1: (TS22, RNA in situ) PMID:14681479
- Dusp10: (TS22, RNA in situ) PMID:14681479
- Dusp16: (TS22, RNA in situ) PMID:14681479
- Dusp7: (TS22, RNA in situ) PMID:14681479
- Dusp9: (TS22, RNA in situ) PMID:14681479
- Duxbl1: (TS23, RNA in situ) PMID:21267068
- Dvl1: (TS23, RNA in situ) PMID:21267068
- Dvl3: (TS23, RNA in situ) PMID:21267068
- E2f3: (TS22, RNA in situ) PMID:14681479
- E2f4: (TS22, RNA in situ) PMID:14681479
- E2f6: (TS22, RNA in situ) PMID:14681479
- E4f1: (TS22, RNA in situ) PMID:14681479
- Ebf1: (TS22, RNA in situ) PMID:14681479
- Ebf3: (TS26, RNA in situ) PMID:37298722; (TS23, RNA in situ) PMID:37298722
- Echdc2: (TS22, RNA in situ) PMID:14681479
- Echs1: (TS22, RNA in situ) PMID:14681479
- Eci2: (TS22, RNA in situ) PMID:14681479
- Efna1: (TS22, RNA in situ) PMID:14681479
- Efna2: (TS22, RNA in situ) PMID:14681479; (TS26, RNA in situ) PMID:10958785
- Efna3: (TS22, RNA in situ) PMID:14681479
- Efna5: (TS26, immunohistochemistry) PMID:20738842; (TS23, RNA in situ) PMID:14749425; 7 more
- Efnb1: (TS22, RNA in situ) PMID:14681479
- Efnb3: (TS22, RNA in situ) PMID:17953485; (TS22, RNA in situ) PMID:14681479
- Ehhadh: (TS22, RNA in situ) PMID:14681479
- Ehmt2: (TS22, RNA in situ) PMID:14681479
- Elf2: (TS22, RNA in situ) PMID:14681479
- Elf4: (TS22, RNA in situ) PMID:14681479
- Elk1: (TS22, RNA in situ) PMID:14681479
- Elk3: (TS22, RNA in situ) PMID:14681479
- Elmo1: (TS25, RNA in situ) PMID:31521773; (TS28, RNA in situ) PMID:31521773
- Elmo2: (TS25, RNA in situ) PMID:31521773; (TS28, RNA in situ) PMID:31521773
- Elmo3: (TS25, RNA in situ) PMID:31521773; (TS28, RNA in situ) PMID:31521773
- Elovl2: (TS22, RNA in situ) PMID:14681479
- Elovl5: (TS22, RNA in situ) PMID:14681479
- Elovl6: (TS22, RNA in situ) PMID:14681479
- En1: (TS22, RNA in situ) PMID:14681479
- Enc1: (TS22, RNA in situ) PMID:14681479
- Eno1: (TS22, RNA in situ) PMID:14681479
- Eno2: (TS22, RNA in situ) PMID:14681479
- Eno3: (TS22, RNA in situ) PMID:14681479
- Entpd3: (TS22, RNA in situ) PMID:14681479
- Entpd6: (TS22, RNA in situ) PMID:14681479
- Eomes: (TS22, RNA in situ) PMID:14681479; (TS22, RNA in situ) PMID:17953485
- Epha4: (TS28, immunohistochemistry) PMID:14516691; (TS22, RNA in situ) PMID:14681479; 2 more
- Epha5: (TS28, RNA in situ) PMID:19326470; (TS23, knock-in reporter) PMID:19326470; 2 more
- Epha7: (TS27, immunohistochemistry) PMID:10640695; (TS22, RNA in situ) PMID:14681479
- Epha8: (TS22, RNA in situ) PMID:14681479
- Ephb1: (TS22, RNA in situ) PMID:14681479
- Ephb2: (TS22, RNA in situ) PMID:14681479
- Ephb6: (TS22, RNA in situ) PMID:14681479
- Eps8l3 (EPS8-like 3): (TS22, RNA in situ) PMID:14681479
- Erg: (TS22, RNA in situ) PMID:14681479
- Erh: (TS22, RNA in situ) PMID:14681479
- Esco2: (TS22, RNA in situ) PMID:14681479
- Esd: (TS22, RNA in situ) PMID:14681479
- Esr1 (estrogen receptor 1 (alpha)): (TS22, RNA in situ) PMID:14681479
- Esrrb (estrogen related receptor, beta): (TS22, RNA in situ) PMID:14681479
- Etfa: (TS22, RNA in situ) PMID:14681479
- Ets1: (TS22, RNA in situ) PMID:14681479
- Etv6: (TS22, RNA in situ) PMID:14681479
- Ext1: (TS22, RNA in situ) PMID:14681479
- Ext2: (TS22, RNA in situ) PMID:14681479
- Extl3: (TS22, RNA in situ) PMID:14681479
- Fabp3: (TS22, RNA in situ) PMID:14681479
- Fah: (TS22, RNA in situ) PMID:14681479
- Fam114a2: (TS22, RNA in situ) PMID:14681479
- Fam120a: (TS28, immunohistochemistry) PMID:18413649
- Fars2: (TS22, RNA in situ) PMID:14681479
- Farsa: (TS22, RNA in situ) PMID:14681479
- Farsb: (TS22, RNA in situ) PMID:14681479
- Fasn: (TS22, RNA in situ) PMID:14681479
- Fat3: (TS22, RNA in situ) PMID:17131403; (TS22, immunohistochemistry) PMID:17131403
- Fdft1: (TS22, RNA in situ) PMID:14681479
- Fdps: (TS22, RNA in situ) PMID:14681479
- Fgf10: (TS22, RNA in situ) PMID:14681479
- Fgf11: (TS28, RNA in situ) PMID:10644718
- Fgf13: (TS22, RNA in situ) PMID:14681479; (TS22, RNA in situ) PMID:16123981
- Fgf15: (TS22, RNA in situ) PMID:14681479; (TS22, RNA in situ) PMID:17953485; 1 more
- Fgf5 (fibroblast growth factor 5): (TS22, RNA in situ) PMID:14681479
- Fgfr1: (TS22, RNA in situ) PMID:14681479
- Fgfr2: (TS22, RNA in situ) PMID:14681479
- Fgfr3: (TS22, RNA in situ) PMID:14681479
- Fgfr4: (TS22, RNA in situ) PMID:14681479
- Fh1: (TS22, RNA in situ) PMID:14681479
- Fhl1 (four and a half LIM domains 1): (TS22, RNA in situ) PMID:14681479
- Fjx1: (TS27, RNA in situ) PMID:10072791
- Fkbp3: (TS22, RNA in situ) PMID:14681479
- Flot1: (TS22, RNA in situ) PMID:14681479
- Foxb1: (TS22, RNA in situ) PMID:14681479; (TS22, RNA in situ) PMID:9136764; 4 more
- Foxb2: (TS22, RNA in situ) PMID:14681479
- Foxd2 (forkhead box D2): (TS22, RNA in situ) PMID:14681479
- Foxe3: (TS22, RNA in situ) PMID:14681479
- Foxg1: (TS22, knock-in reporter) PMID:15240555
- Foxi1: (TS22, RNA in situ) PMID:14681479
- Foxj2: (TS22, RNA in situ) PMID:14681479
- Foxm1: (TS22, RNA in situ) PMID:14681479
- Foxp1: (TS28, RNA in situ) PMID:12687690; (TS28, immunohistochemistry) PMID:12687690
- Foxp2: (TS23, RNA in situ) PMID:37298722; (TS28, immunohistochemistry) PMID:28453519; 3 more
- Foxp4: (TS23, RNA in situ) PMID:37298722
- Frat2: (TS23, RNA in situ) PMID:21267068; (TS22, RNA in situ) PMID:14681479
- Ftcd: (TS22, RNA in situ) PMID:14681479
- Fth1 (ferritin heavy polypeptide 1): (TS22, RNA in situ) PMID:14681479
- Fubp3: (TS22, RNA in situ) PMID:14681479
- Fuca1: (TS22, RNA in situ) PMID:14681479
- Fyn: (TS22, RNA in situ) PMID:14681479
- Fzd1: (TS23, RNA in situ) PMID:21267068; (TS22, RNA in situ) PMID:14681479
- Fzd10: (TS22, RNA in situ) PMID:14681479; (TS22, RNA in situ) PMID:19056517; 1 more
- Fzd2: (TS22, RNA in situ) PMID:14681479; (TS22, RNA in situ) PMID:17953485; 1 more
- Fzd3: (TS22, RNA in situ) PMID:14681479; (TS23, RNA in situ) PMID:21267068
- Fzd4: (TS22, RNA in situ) PMID:14681479; (TS23, RNA in situ) PMID:21267068
